# PMC6957567 F1

Organism: Homo sapiens
Source: Enrichr library PFOCR Pathways 2023
Set type: genes read from a pathway figure of a published paper
Resource: https://pfocr.wikipathways.org/

Genes (12):
ATM ATR ATRIP BLM BRCA1 BRCA2 DNA2 EXO1 MRE11 PALB2 RAD51 TOPBP1

Study: PMC6957567
